# dense core granule membrane

Organism: Rattus norvegicus
Source: Gene Ontology annotations
Aspect: cellular component
Evidence codes: IEA electronic annotation; ISO sequence orthology

The lipid bilayer surrounding a dense core granule.

Genes annotated directly (2):
- Vps13c (vacuolar protein sorting 13 homolog C): located in, IEA; ISO
- Adam8 (ADAM metallopeptidase domain 8): located in, IEA; ISO

Further genes annotated to more specific terms (7):
- Cadps (calcium dependent secretion activator)
- Kif1a (kinesin family member 1A)
- Ptprn (protein tyrosine phosphatase, receptor type, N)
- Slc18a2 (solute carrier family 18 member A2)
- Stxbp5 (syntaxin binding protein 5)
- Syt4 (synaptotagmin 4)
- Syt5 (synaptotagmin 5)

Identifier: GO:0032127
Synonyms: dense core vesicle membrane
Parent terms: is a secretory granule membrane; part of dense core granule
Child terms with annotated genes: extrinsic component of dense core granule membrane (2); neuronal dense core vesicle membrane (7)
